# ZNF501 (zinc finger protein 501)

Organism: Homo sapiens
Source: ChIP-Atlas target genes
Method: ChIP-seq peaks within 1 kb of the transcription start site, averaged over public experiments; at most 1,000 genes are listed

Genes ranked by mean peak score (1000):
NPAS4, IQSEC3, XKR7, MED23, CASC3, POLR2J3, CPLX2, CHGB, MRPL44, INSM2, RWDD1, PEX3, ADAT2, NUF2, HTR5A, VTA1, NMBR, DTD2, NME1-NME2, NME1, ITGB3BP, EFCAB7, RAB37, SF3A3, NDUFS7,
EIF2D, DCP1A, GTF2H2C, GTF2H2C_2, CCDC59, ABCC6, GOSR2, FANCL, GTF2H2, AARS2, USPL1, HMGB1, STX16, MOB4, SSBP1, SNRPB2, ZNF180, ZNF790, DDX1, SUPT7L, SLC4A1AP, POLR3B, LRP6, POLR3E, AURKAIP1,
NOL7, DYNLT2, ERMARD, WDR36, LRRC59, STAT6, RSPH3, MRPL38, ITFG2, HEMK2, PEX39, NOL11, KATNA1, ANKRD36, ZC3H6, SNRPB, TEFM, COPS8, CCDC88A, SCFD1, CDC73, DDX18, ANKRD36C, ZNF529, MTF2,
RBM28, SLC25A21, GMNN, AP3S2, CELSR3, ZNF292, THOC3, KDM3A, IPO4, PLEKHM3, PMS1, ORMDL1, RBSN, MRPS23, IKZF3, H4C12, PSMD8, STAM2, SAYSD1, TMEM242, SPAG16, ZSCAN30, PSMF1, FRA10AC1, REXO4,
TFPT, PRPF31, BRMS1L, TIGD1, PSMD3, EIF4E2, MTIF2, ACYP2, NBPF1, GORASP2, DDX46, FAM227B, DTWD1, STAT1, MFAP3, LUC7L, FAM114A2, STX18, NAGK, ZBTB45, KANSL3, TDP2, CCNC, ACOT13, HDAC4,
HEXA, GTF3C6, RPS7, RPL37, DHDDS, SOD2, RTF2, INTS12, GSTCD, HEATR5A, TRIP4, ZNF451, CDK5RAP1, NDUFS3, KBTBD4, DNAJB12, BARHL1, ALG10B, ZNF165, TRDMT1, MTRNR2L2, SDHAF3, UBE2Q1, PMPCB, WDR11,
DPP8, KAT5, DCAF10, EFTUD2, DNAAF19, GINS1, ZMPSTE24, INTS2, ZCCHC4, IPO13, RPL5, TMEM230, MRPS31, ARL6IP1, RAB5IF, HSPE1-MOB4, HSPE1, HSPD1, MTRNR2L8, TBC1D19, CHEK1, SF3B6, MARCHF7, FAM228B, EXO1,
CRNKL1, CFAP61, DHX8, SRFBP1, PCNX4, RPL27, CRBN, ZNF76, WASHC2C, RANBP2, GDAP1, FRG1, DPY19L4, SNX17, EIF2B4, METTL1, EEF1AKMT3, EIF2B3, HECTD1, GCFC2, RRN3, NUDT15, DNAH14, WTAP, CZIB,
ZNF337, RTTN, NOP16, HIGD2A, MRPL27, EME1, ALKBH3, MDM4, RPS3A, CEP192, NUBP1, ZNF461, WFDC3, DNTTIP1, TOMM22, NUP153, CCNI, ZSCAN26, NDUFAF5, ESF1, BMS1, NOTCH2NLC, VPS13B, CMTR2, ABT1,
SLC35A3, USP40, TBC1D32, SMPDL3A, PPM1D, NT5DC1, TTPAL, NUS1, RIMOC1, EIF1AD, BANF1, G2E3, CSTF1, AURKA, GFM1, ZSCAN12, ZNF23, USP30, TMEM106B, LTV1, MRPL45, EAPP, FAM177A1, TCAIM, TTC21B,
RBM45, SCAND1, MYH7B, GSS, ASCC1, ANAPC16, ATR, PSME3, CEP135, RNF139, H4C15, H4C14, PPIP5K2, GIN1, C10orf88, TMEM222, IQCH, HINT3, AAGAB, MRPL21, IGHMBP2, THUMPD3, SPOP, MXD1, CHD1,
PDCD6IP, ZNF181, PET117, KAT14, DRG2, ZNF527, MFF, CCT2, AGA, TVP23B, RIOK1, GOPC, CAGE1, SKIC2, NELFE, PPIL1, NOC3L, KIAA1586, BLOC1S5, THAP5, DNAJB9, CYP20A1, ANKRD36B, CCDC83, IDH3B,
TATDN3, NSL1, NCOA3, COG2, TM9SF2, MSL2, HBS1L, HUS1, CALM2, ZFP1, DNAJC9, H4C3, GLRA1, FITM2, UBE3B, RMND1, OXA1L, DCPH1, CNTRL, C5, RLF, RBBP5, YAE1, NFYC, PSMD9,
PIGF, MTMR2, HPD, CRIPT, AHI1, UGGT1, SLC25A13, PPWD1, CENPK, TSN, RBM34, PCNA, TAF1B, RABGGTA, DMAP1, SNRPE, SMIM8, NBN, PGRMC2, ZNF566, ZNF26, SMARCAL1, RBM12, LDAH, CPNE1,
RDH14, VPS16, PCED1A, MMADHC, SLC24A1, INTS14, STT3B, RMDN2, ZNF286A, AATF, TRMT11, ZNF391, LAMTOR5, SUPT3H, NDUFA2, IK, SECISBP2L, RSRC1, GTF3C3, CTR9, ZNF212, GSPT1, SRSF11, SRCAP, LOC730183,
PSMD12, NUP54, ZNF850, NUDCD3, CCDC150, VARS2, SNAP47, PLK3, JMJD4, IRF9, MRPS15, DTWD2, TM9SF1, COQ8A, MTX2, KDM1A, DNAJC25-GNG10, DNAJC25, PAFAH2, TTLL4, MAGOHB, ARHGEF7, USP15, TMEM18, MRPL17,
E2F6, TMA16, DYNLRB2, COA6, DCP1B, CNEP1R1, CCDC90B, CYB5R4, ARL14EP, ZNF233, PRKRA, PJVK, AGBL3, MMUT, CENPQ, THG1L, AGL, SCAF11, CENPW, CACTIN, HPS5, GTF2H1, PPP4R3B, FAM120B, DHRS4,
ZNG1E, SMIM26, DSTYK, MTRFR, RPS16, RPS15A, HDDC2, MRM3, GLOD4, ZSWIM7, TTC19, TTC32, SPEF2, POLR1H, L1CAM, SRSF3, SLC39A3, POLE4, ALG10, TACO1, B3GALNT2, UCHL5, RO60, SNRPD1, PCBP2,
ATG16L1, SLC44A1, GINS3, SLC35D1, DLAT, SLX1B, SLX1A, LRP2BP, LAMP1, BOLA2B, BOLA2-SMG1P6, BOLA2, ANKRD37, AMZ2, ARB2A, ZSCAN22, ZER1, PSMC5, METTL9, KLHL32, FTSJ3, UFL1, EIF3C, DNAJC10, SEC23B,
TAF15, ZNG1C, TMEM208, FBXL9P, MRPS33, LRRC40, CCNL1, LSM2, ZCCHC3, TOR1AIP1, COIL, SF3B5, CEP120, ZNF567, MRPL24, MRPL48, ZNF420, SLC33A1, KAT7, BLOC1S2, TBL3, ABCF1, SIRT5, EPM2A, VPS33A,
HARS2, HARS1, IMPDH2, DENR, WAC, PRKAR1A, TRMO, SDR39U1, RPS29, RPS6, EIF3CL, ADK, ZNF786, YARS1, SLCO4C1, S100PBP, VPS52, RPS18, MRPS35, SLC60A2, ASCC3, TMEM217, TBC1D22B, SLC7A6OS, PRMT7,
SYS1, TUBGCP3, CETN3, PCID2, EIF1, CUL4A, ATXN7L2, MAN2C1, ERCC5, ABCB10, NACA, ZNF425, ZNF398, S100A13, NOP14, GRK4, CHTOP, SLC35F5, NUP133, ABCA3, TMEM101, SDHAF2, MPHOSPH10, MKS1, MCEE,
FEM1B, CPSF7, MNAT1, ZKSCAN3, TTC1, TRMT61B, RPL37A, DHX40, SIKE1, INTS7, DTL, BUD13, IFT56, RANBP3, PDAP1, BUD31, TRMT6, TAMM41, RPS20, NET1, MCM8, TAF3, RPP21, NUP85, GTF2B,
PSMC4, XPC, UBFD1, SLC35B4, NANP, LSM3, EARS2, TRUB2, NRL, DCAF11, COQ4, CCDC97, USP32, TSLIG3B, SMIM10L1, PRH1-TAS2R14, PAIP2, CCDC174, NDUFB3, LHFPL5, HYCC2, COMMD2, TPR, ODR4, ETNK1,
IPO11, CYP51A1, KDM8, H4C8, ASNS, TMEM14B, TSLIG3A, ZFP30, SAMD4B, ATP5F1E, ZSCAN25, POLG, NOB1, FAM133B, SLC35H1, ADSS2, ZC3H15, HNRNPA0, DELE1, TMEM186, RAB11A, PMM2, LUC7L3, CYCS, CHMP7,
NOL8, LNPEP, CENPP, C7orf25, ARHGAP5, AHCY, NUP107, MITD1, MARCHF4, TSLIG2, C19orf53, ZNF322, KRR1, RABIF, CFAP20, BRWD1, ZNHIT6, FASTKD4, LEMD3, DNAJC24, DCDC1, C6orf89, TTC23L, RBM8A, PKP4,
CCDC148, CCDC91, AAR2, WDR35, PARL, KLHL12, TOX4, RAB2B, IFT38, ZNF3, SRSF7, GOSR1, EIF2S2, MCOLN1, GTF2H4, RNF14, LUC7L2, CDIP1, TFAM, MICU2, ADPRS, PPP1R3C, LSM8, KCTD5, GPN1,
CCDC121, TTC13, THEM4, HIPK1, EPS8, RBM22, POLG2, MAPK1IP1L, HAUS4, DUS2, DDX28, PSMD14, PA2G4, AGPS, WASHC5, NSMCE2, RLIG1, ATAD3A, SMG7, RAB18, CCDC77, TIGD6, PPP1R11, HMGXB3, SYNCRIP,
ALG1, WASHC4, HEATR1, GPN2, GEMIN2, PYURF, PIGY, MRPL33, HERC3, FER, CPPED1, SREK1, SLC25A32, SEC24A, DCAF13, ZNG1A, BRF2, TRPC4AP, SPRYD7, NAT10, MED4, ANXA7, ZNF593, GBE1, C1orf232,
TSSC4, RSRP1, ZNF546, SURF6, ZCWPW2, DCLRE1B, CUL5, AZI2, AP4B1, ADPGK, ZNF248, NSA2, GFM2, CCDC66, EXOSC6, CFAP69, UQCC2, MTHFD2L, MRPL3, ZNG1F, BRIX1, ZNF621, TTC8, SARAF, RBM18,
NME6, MRRF, RBBP9, CRLS1, TNPO3, ETFRF1, DNAI7, CCDC28A, TBCD, L3HYPDH, JKAMP, C15orf61, PHIP, NOTCH2NLA, UNC50, RRP15, MTERF1, COA5, NEURL2, CTSA, STK4, XRN2, UBOX5, PRR3, GTF2H3,
GNL1, FASTKD5, EIF2B1, PRKN, PARK7, PACRG, GRPEL2, CMTR1, ZNF780A, STARD4, PRRC2B, ZNF891, ZNF571, ZNF540, ZNF10, MALSU1, LYRM2, ERLEC1, DYNC2I2, ASB3, ZNF2, MRS2, CEP126, SGO2, SLC36A1,
WASHC2A, RNF149, PHOSPHO2, LZTR1, CFAP210, MORN2, DHX57, SSNA1, RBM42, HIBCH, DDX59, ANAPC2, CITED2, TPRKB, THAP6, C6orf136, BPHL, STK36, SLC25A53, RNF25, PMF1-BGLAP, PMF1, GMCL1, CWC25, RNF130,
PYCR2, KIFC1, GTF3C5, TMEM168, MRPS18C, HELQ, TRAPPC12, TMEM209, C16orf46, UTP3, FANCD2, STEAP1, SRSF1, C2orf42, ZNF428, C17orf75, PRPF6, CLEC16A, USP42, MIEN1, EXOC2, MRPL55, MBD1, KANSL2, MIPOL1,
CBX1, SLC35A1, H4C11, DCPS, RPS3, PIGO, DUSP12, CNPY3, BIRC2, RBKS, BABAM2, IFNAR1, WDR27, PRMT5, C6orf120, ACAD9, TUBD1, RPS6KB1, COQ9, CIAPIN1, ZNF383, ATAD2, POR, PCYOX1, EPRS1,
LATS1, GSTA4, FBXO33, TUBE1, TDRKH, PIKFYVE, NDUFA5, FAM229B, STAT3, NDUFA12, MAP4, TRIM37, IRAK1BP1, KICS2, PDRG1, NFU1, VPS45, CIPC, CDK5RAP3, RNASEH1, KPTN, DIAPH1, TM9SF4, CCNB1, SUMF1,
SGF29, RPS12, PRICKLE4, FRS3, ZNG1B, TXNDC15, DARS1, COMMD1, CCT4, CAAP1, TNFRSF21, MRPS28, EVI5, TFB1M, NABP1, TMEM14A, BUB1B, ATG5, ZNF274, VRK2, UBR2, TTC14, RPL10A, FAM151B, COPS7A,
PMVK, PHF1, MDN1, KIF15, KIAA1143, GHITM, FBXW2, ZFP14, PABIR1, APPBP2, HIRIP3, FBXO22, WDFY1, PBLD, HNRNPH3, TOP3B, KLHL20, FAABTP, RRP9, PARP3, NUFIP2, ZNF487, HIKESHI, TRIM27, TEX14,
RAD51C, ARIH1, SEC23A, KDM5A, DNTTIP2, DIMT1, RABL2B, PPARD, POLR3D, PDE4A, IMMT, NHEJ1, COG6, ZNF232, FMC1-LUC7L2, FMC1, ZNF226, ZC3HC1, TRAF6, RAG1, RAD52, PSTK, MED20, BYSL, SLC38A12,
RPL38, NAT9, IMP4, VMA22, AMACR, SMIM15, OTULIN, ROMO1, NXF1, NFS1, MRPL40, HIRA, TMEM248, PAK1IP1, C6orf52, ZNF862, SEC31A, SLX9, MTBP, MRPL13, GNB2, FNTB, DR1, SPC25, SNX14
